# G protein-coupled opioid receptor signaling pathway

Organism: Danio rerio
Source: Gene Ontology annotations
Aspect: biological process
Evidence codes: IBA biological aspect of ancestor; IEA electronic annotation

A G protein-coupled receptor signaling pathway initiated by an opioid binding to its receptor on the surface of a target cell, and ending with the regulation of a downstream cellular process.

Genes annotated directly (2):
- oprd1a (opioid receptor, delta 1a): involved in, IBA
- oprm1 (opioid receptor, mu 1): involved in, IBA

Genes annotated directly: involved in, IEA (4):
oprk1, npbwr2b, npbwr2a, oprl1

Identifier: GO:0038003
Synonyms: opioid receptor signalling pathway
Parent terms: is a G protein-coupled receptor signaling pathway
